ubiquinone binding
Canis lupus familiaris, Gene Ontology annotations

Binding to ubiquinone, a quinone derivative with a tail of isoprene units.

Identifier: GO:0048039
Synonyms: coenzyme Q binding
Parent terms: is a quinone binding
Aspect: molecular function
Evidence codes: IBA biological aspect of ancestor; IEA electronic annotation

Genes annotated directly (5):
- COQ10A (coenzyme Q10A): enables, IEA
- COQ10B (coenzyme Q10B): enables, IEA
- ETFDH (electron transfer flavoprotein dehydrogenase): enables, IEA
- ND4 (NADH dehydrogenase subunit 4): enables, IBA; IEA
- SDHD (succinate dehydrogenase complex subunit D): enables, IBA; IEA
